Gene set: migraine
Species: Homo sapiens
Database: Harmonizome dataset GWASdb SNP-Phenotype Associations
Description: A brain disease that is characterized by moderate to severe headaches, nausea, extreme sensitivity to light and sound and intense unilaterial throbbing or pulsing. (Human Disease Ontology, DOID_6364)
Link: http://jjwanglab.org/gwasdb/gwasdb2/gwasdb2/go_trait/HP:0002076
Set type: phenotype
Association: gene-phenotype associations by manual GWAS curation
Measurement: genetic association by data aggregation from genome-wide association and other genetic association studies

Genes (91):
- LRP1 (LDL receptor related protein 1)
- PRDM16 (PR/SET domain 16)
- TRPM8 (transient receptor potential cation channel subfamily M member 8)
- MEF2D (myocyte enhancer factor 2D)
- SUGCT (succinyl-CoA:glutarate-CoA transferase)
- ASTN2 (astrotactin 2)
- PHACTR1 (phosphatase and actin regulator 1)
- SUV39H2 (SUV39H2 histone lysine methyltransferase)
- FBN2 (fibrillin 2)
- HAUS1 (HAUS augmin like complex subunit 1)
- LEPROTL1 (leptin receptor overlapping transcript like 1)
- IRAG1 (inositol 1,4,5-triphosphate receptor associated 1)
- PRKG1 (protein kinase cGMP-dependent 1)
- CNNM2 (cyclin and CBS domain divalent metal cation transport mediator 2)
- MMP17 (matrix metallopeptidase 17)
- KCNK5 (potassium two pore domain channel subfamily K member 5)
- TGFB1 (transforming growth factor beta 1)
- MRPL37 (mitochondrial ribosomal protein L37)
- WASL (WASP like actin nucleation promoting factor)
- MARCHF4 (membrane associated ring-CH-type finger 4)
- TRMT9B (tRNA methyltransferase 9B (putative))
- ADAMTSL1 (ADAMTS like 1)
- ZDHHC6 (zDHHC palmitoyltransferase 6)
- ARL15 (ARF like GTPase 15)
- RSU1 (Ras suppressor protein 1)
- KANK1 (KN motif and ankyrin repeat domains 1)
- NRP1 (neuropilin 1)
- ADARB2 (adenosine deaminase RNA specific B2 (inactive))
- HPSE2 (heparanase 2 (inactive))
- SNX24 (sorting nexin 24)
- CDH4 (cadherin 4)
- CYP2C19 (cytochrome P450 family 2 subfamily C member 19)
- INSIG2 (insulin induced gene 2)
- CDH13 (cadherin 13)
- KSR2 (kinase suppressor of ras 2)
- SV2C (synaptic vesicle glycoprotein 2C)
- PHF20 (PHD finger protein 20)
- RABGAP1L (RAB GTPase activating protein 1 like)
- ADRA1B (adrenoceptor alpha 1B)
- FARP1 (FERM, ARH/RhoGEF and pleckstrin domain protein 1)
- SORBS1 (sorbin and SH3 domain containing 1)
- PTPRD (protein tyrosine phosphatase receptor type D)
- IGLL1 (immunoglobulin lambda like polypeptide 1)
- COX7B2 (cytochrome c oxidase subunit 7B2)
- FRMD4A (FERM domain containing 4A)
- SMYD3 (SET and MYND domain containing 3)
- STK10 (serine/threonine kinase 10)
- FOXP1 (forkhead box P1)
- CASZ1 (castor zinc finger 1)
- ZNF555 (zinc finger protein 555)
- ALDH18A1 (aldehyde dehydrogenase 18 family member A1)
- NF1 (neurofibromin 1)
- SVEP1 (sushi, von Willebrand factor type A, EGF and pentraxin domain containing 1)
- ALK (ALK receptor tyrosine kinase)
- CYRIB (CYFIP related Rac1 interactor B)
- MYLK4 (myosin light chain kinase family member 4)
- ZNF311 (zinc finger protein 311)
- NXPH1 (neurexophilin 1)
- NAV2 (neuron navigator 2)
- COG3 (component of oligomeric golgi complex 3)
- GRM7 (glutamate metabotropic receptor 7)
- LARS2 (leucyl-tRNA synthetase 2, mitochondrial)
- MYO3B (myosin IIIB)
- SLC17A8 (solute carrier family 17 member 8)
- ACTN4 (actinin alpha 4)
- CHRNA1 (cholinergic receptor nicotinic alpha 1 subunit)
- MAP3K5 (mitogen-activated protein kinase kinase kinase 5)
- CAMTA1 (calmodulin binding transcription activator 1)
- NALF1 (NALCN channel auxiliary factor 1)
- MAGI2 (membrane associated guanylate kinase, WW and PDZ domain containing 2)
- STK39 (serine/threonine kinase 39)
- RASSF5 (Ras association domain family member 5)
- GOLM1 (golgi membrane protein 1)
- SLC24A2 (solute carrier family 24 member 2)
- IQGAP2 (IQ motif containing GTPase activating protein 2)
- ATF7 (activating transcription factor 7)
- CTNNA3 (catenin alpha 3)
- CHST15 (carbohydrate sulfotransferase 15)
- CTIF (cap binding complex dependent translation initiation factor)
- NEDD4L (NEDD4 like E3 ubiquitin protein ligase)
- WAPL (WAPL cohesin release factor)
- VSTM4 (V-set and transmembrane domain containing 4)
- LIMCH1 (LIM and calponin homology domains 1)
- GFRA1 (GDNF family receptor alpha 1)
- CDKN2B-AS1 (CDKN2B and CDKN2A antisense cis and trans regulatory RNA 1)
- CHRM2 (cholinergic receptor muscarinic 2)
- NSD1 (nuclear receptor binding SET domain protein 1)
- SLC35D2 (solute carrier family 35 member D2)
- BPIFC (BPI fold containing family C)
- TBXAS1 (thromboxane A synthase 1)
- NBEA (neurobeachin)
